Necrotizing enterocolitis in fetus OR newborn
Homo sapiens, DisGeNET, all sources

UMLS: C4082937
Class: Disease or Syndrome

Score 0.1 to 0.3 (6):
- IL6 (interleukin 6)
- CXCL8 (C-X-C motif chemokine ligand 8)
- TLR4 (toll like receptor 4)
- TNF (tumor necrosis factor)
- BANP (BTG3 associated nuclear protein)
- ADCY4 (adenylate cyclase 4)

Score below 0.1, mostly text-mined (204):
IL1B, CRP, EGF, VEGFA, HBEGF, CASP3, EPO, HMGB1, IL10, MBL2, NOS3, LGR5, NOD2, OCLN, ALB, CPS1, CTNNB1, GOT2, HGF, IL1A, IL4, IL17A, KDR, MUC2, NOS2,
PTGS2, CLDN2, TSPO, CD14, CHRM3, CLDN4, EGFR, HIF1A, HMOX1, IL1RN, MT-CO2, PPP1R12A, NFKBIA, PCNA, RAG1, S100A12, SLC10A2, TGFB1, TGFB2, TLR2, VIP, TLR9, TOLLIP, SIGIRR, NDUFS7,
MTCO2P12, ABO, ACACB, ACTA1, ACTB, AIF1, ALAS2, ARG1, ARRB2, ASCL1, ASL, BCL2, BNIP3, CASP1, CAT, CAV1, CLDN3, CRHR1, CRHR2, SLC25A10, CTLA4, ACE, DEFA5, DEFA6, DEFB4A,
NQO1, DNASE1, FABP1, FABP2, FABP6, FCGRT, FCN1, FLT1, GCLC, GLRX, GM2A, CXCL1, GSTP1, FOXA1, ICAM1, IFNB1, IFNG, IGF1, IL4R, IL5, CXCR2, IL11, IL13, IL18, IRAK1,
IRF5, IRF6, ITGAE, SMAD2, SMAD7, MAP3K5, MFGE8, MIF, MMP3, MPO, MUC3A, MYD88, NCAM1, NFE2L2, NFKB1, NOS1, P4HB, PCSK1, PCSK2, PDCD1, PIK3CA, PIK3CB, PIK3CD, PIK3CG, PPARG,
MAPK8, PRODH, PTGER2, REN, ROCK1, RORC, ROS1, CCL2, CCL3, CCL25, CXCL5, CXCL12, SELE, SELL, SFTPC, SLC6A4, SOD2, SOX9, SPP1, TRIM21, STAT3, TFF1, TFF2, TFF3, THBD,
TIMP1, TNFAIP3, TPH1, WNT7B, XBP1, IKBKG, BECN1, NR1I2, LGI1, MSC, CD163, NOD1, SPAG11B, ATG7, MYL12A, CCR9, IRAK3, LY96, IL22, MBL3P, F11R, FOXP3, IRAK4, DCDC2, IL23A,
KRT20, ATG16L1, CHDH, VPS11, DEFB103B, DIABLO, RETN, LXN, PPP1R2C, IL33, PPP1R14A, MYL12B, IL17F, NLRP3, TIRAP, CYCSP25, IL23R, TMPRSS11A, LIAT1, LINC01194, MIR141, DEFB103A, MIR375, MIR429, MIR431,
SPAG11A, DEFB4B, MIR1290, ECT
